# oxidoreductase activity, acting on the CH-CH group of donors, NAD or NADP as acceptor

Organism: Sus scrofa
Source: Gene Ontology annotations
Aspect: molecular function
Evidence codes: IEA electronic annotation

Catalysis of an oxidation-reduction (redox) reaction in which a CH-CH group acts as a hydrogen or electron donor and reduces NAD or NADP.

Genes annotated directly: enables, IEA (8):
- BDH2 (3-hydroxybutyrate dehydrogenase 2)
- DHCR24 (24-dehydrocholesterol reductase)
- DHCR7 (7-dehydrocholesterol reductase)
- LBR (lamin B receptor)
- LOC100525350 (polyprenal reductase)
- PTGR1 (prostaglandin reductase 1)
- PTGR2 (prostaglandin reductase 2)
- TM7SF2 (transmembrane 7 superfamily member 2)

Further genes annotated to more specific terms (20):
- AKR1D1 (aldo-keto reductase family 1 member D1)
- BLVRA (biliverdin reductase A)
- BLVRB (biliverdin reductase B)
- DECR1 (2,4-dienoyl-CoA reductase 1)
- DECR2 (2,4-dienoyl-CoA reductase 2)
- DHDH (dihydrodiol dehydrogenase)
- DPYD (dihydropyrimidine dehydrogenase)
- DUS1L (dihydrouridine synthase 1 like)
- DUS2 (dihydrouridine synthase 2)
- DUS3L (dihydrouridine synthase 3 like)
- DUS4L (dihydrouridine synthase 4 like)
- FASN (fatty acid synthase)
- MECR (mitochondrial trans-2-enoyl-CoA reductase)
- PECR (peroxisomal trans-2-enoyl-CoA reductase)
- PTGR3 (prostaglandin reductase 3)
- SRD5A1 (steroid 5 alpha-reductase 1)
- SRD5A2 (steroid 5 alpha-reductase 2)
- TBXAS1 (thromboxane A synthase 1)
- TECR (trans-2,3-enoyl-CoA reductase)
- TECRL (trans-2,3-enoyl-CoA reductase like)

Identifier: GO:0016628
Parent terms: is a oxidoreductase activity, acting on the CH-CH group of donors
Child terms with annotated genes: Delta24(24-1) sterol reductase activity (1); biliverdin reductase [NAD(P)H] activity (2); 2,4-dienoyl-CoA reductase (NADPH) activity (2); enoyl-[acyl-carrier-protein] reductase [NAD(P)H] activity (2); dihydropyrimidine dehydrogenase (NADP+) activity (1); trans-2-enoyl-CoA reductase (NADPH) activity (2); 2-alkenal reductase [NAD(P)H] activity (1); enone reductase activity (4); 12-hydroxyheptadecatrienoic acid synthase activity (1); trans-1,2-dihydrobenzene-1,2-diol dehydrogenase activity (1); 15-oxoprostaglandin 13-reductase [NAD(P)+] activity (3); 7-dehydrocholesterol reductase activity (1); Delta14-sterol reductase activity (2); Delta24-sterol reductase activity (1); polyprenol reductase activity (1); very-long-chain enoyl-CoA reductase activity (2); RNA dihydrouridine synthase activity (4); polyprenal reductase activity (1)
